torsion dystonia 2
Rattus norvegicus, Rat Genome Database disease ontology annotations

A dystonia that initially involves the distal limbs and later involves the neck, orofacial, and craniocervical regions, and has material basis in autosomal recessive inheritance of homozygous or compound heterozygous mutation in the hippocalcin (HPCA) gene on chromosome 1p35.

Identifier: DOID:0090038
Synonyms: dystonia musculorum deformans 2; dystonia musculorum deformans type 2; DYT2; HPCA-RELATED CONDITION; torsion dystonia 2, autosomal recessive; torsion dystonia 2, autosomal recessive type
Parent terms: is a autosomal recessive disease; is a Dystonia Musculorum Deformans
Evidence codes: ISO sequence orthology

Genes annotated directly (1):
- Hpca (hippocalcin): ISO from CTD; ISO from OMIM; ISO from ClinVar PMID:25741868
